Organism: Xenopus tropicalis
Source: Alliance of Genome Resources disease annotations
Evidence codes: IEA electronic annotation

Associated genes (78):
- ace (angiotensin I converting enzyme): implicated via orthology, IEA based on Ace (Rno)
- agt (angiotensinogen): implicated via orthology, IEA based on Agt (Rno)
- alox5 (arachidonate 5-lipoxygenase): marker via orthology, IEA based on ALOX5 (Hsa)
- anxa1 (annexin A1 gene 1): marker via orthology, IEA based on Anxa1 (Rno)
- anxa1.3 (annexin A1 gene 3): marker via orthology, IEA based on Anxa1 (Rno)
- ap3b1 (adaptor related protein complex 3 subunit beta 1): implicated via orthology, IEA based on AP3B1 (Hsa)
- b3gat1 (beta-1,3-glucuronyltransferase 1): marker via orthology, IEA based on B3gat1 (Rno)
- bad (BCL2 associated agonist of cell death): marker via orthology, IEA based on Bad (Rno)
- bdnf (brain-derived neurotrophic factor): marker via orthology, IEA based on BDNF (Hsa)
- cat (catalase, gene 1): marker via orthology, IEA based on CAT (Hsa)
- cat.2 (catalase, gene 2): marker via orthology, IEA based on CAT (Hsa)
- cat.3 (catalase, gene 3): marker via orthology, IEA based on CAT (Hsa)
- ccl19 (C-C motif chemokine 19): marker via orthology, IEA based on CCL19 (Hsa)
- ccn2 (cellular communication network factor 2): marker via orthology, IEA based on Ccn2 (Rno)
- ccr2 (chemokine (C-C motif) receptor 2): marker via orthology, IEA based on CCR5 (Hsa)
- ccr8 (C-C chemokine receptor type 8): marker via orthology, IEA based on Ccr8 (Rno)
- cd36 (CD36 molecule (CD36 blood group)): implicated via orthology, IEA based on Cd36 (Rno)
- cd36l (CD36 molecule (thrombospondin receptor)-like): implicated via orthology, IEA based on Cd36 (Rno)
- cdh1 (cadherin 1, type 1): marker via orthology, IEA based on CDH1 (Hsa), Cdh1 (Rno)
- cdh3 (cadherin 3): marker via orthology, IEA based on CDH1 (Hsa), Cdh1 (Rno)
- chrm3 (cholinergic receptor, muscarinic 3): implicated via orthology, IEA based on CHRM3 (Hsa)
- col1a1 (collagen, type I, alpha 1): marker via orthology, IEA based on Col1a1 (Rno)
- col1a2 (collagen type I alpha 2): marker via orthology, IEA based on Col1a2 (Rno)
- cxcl2 (C-X-C motif chemokine ligand 2): implicated via orthology, IEA based on CXCL8 (Hsa)
- cxcl8a (C-X-C motif chemokine ligand 8a gene 1): implicated via orthology, IEA based on CXCL8 (Hsa)
- cxcl8a.2 (C-X-C motif chemokine ligand 8a gene 2): implicated via orthology, IEA based on CXCL8 (Hsa)
- cxcl8b.2 (C-X-C motif chemokine ligand 8b gene 2): implicated via orthology, IEA based on CXCL8 (Hsa)
- cysltr1 (cysteinyl leukotriene receptor 1): marker via orthology, IEA based on Cysltr1 (Rno)
- dnm1l (dynamin 1-like): marker via orthology, IEA based on DNM1L (Hsa), Dnm1l (Rno)
- edn1 (endothelin 1): marker via orthology, IEA based on EDN1 (Hsa), Edn1 (Rno)
- egfr (epidermal growth factor receptor): marker via orthology, IEA based on Egfr (Rno)
- egr1 (early growth response 1): marker via orthology, IEA based on EGR1 (Hsa)
- gch1 (GTP cyclohydrolase 1): marker via orthology, IEA based on Gch1 (Rno)
- hgf (hepatocyte growth factor): marker via orthology, IEA based on HGF (Hsa)
- hsp90aa1 (heat shock protein 90kDa alpha family class A member 1): marker via orthology, IEA based on Hsp90aa1 (Rno)
- hsp90ab1 (heat shock protein 90kDa alpha family class B member 1): marker via orthology, IEA based on Hsp90ab1 (Rno)
- hspd1 (heat shock protein family D (Hsp60) member 1): marker via orthology, IEA based on Hspd1 (Rno)
- igfbp5 (insulin like growth factor binding protein 5): marker via orthology, IEA based on IGFBP5 (Hsa)
- il18 (interleukin 18 gene 1): marker via orthology, IEA based on IL18 (Hsa)
- il18r1 (interleukin 18 receptor 1, gene 1): marker via orthology, IEA based on IL18R1 (Hsa)
- il1b (interleukin 1 beta): implicated via orthology, IEA based on Il1b (Rno)
- jag1 (jagged 1): marker via orthology, IEA based on Jag1 (Rno)
- LOC100490385 (glutathione S-transferase P 1): marker via orthology, IEA based on GSTP1 (Hsa)
- LOC100490971 (C-C motif chemokine 21-like): marker via orthology, IEA based on CCL19 (Hsa)
- LOC100494743 (intercellular adhesion molecule 5): marker via orthology, IEA based on Icam1 (Rno)
- LOC100494903 (intercellular adhesion molecule 5): marker via orthology, IEA based on Icam1 (Rno)
- LOC100496716 (interleukin-18): marker via orthology, IEA based on IL18 (Hsa)
- LOC101730710 (glutathione S-transferase P 1): marker via orthology, IEA based on GSTP1 (Hsa)
- LOC105946938 (interleukin-1 beta-like): implicated via orthology, IEA based on Il1b (Rno)
- LOC108644500 (intercellular adhesion molecule 3): marker via orthology, IEA based on Icam1 (Rno)
- LOC108647333 (mucin-2-like): marker via orthology, IEA based on Muc5ac (Rno)
- mbl2 (mannose binding lectin 2): implicated via orthology, IEA based on MBL2 (Hsa)
- mfn2 (mitofusin 2): marker via orthology, IEA based on Mfn2 (Rno)
- mmp1 (matrix metallopeptidase 1): implicated via orthology, IEA based on Mmp1 (Rno)
- mmp9.2 (matrix metallopeptidase 9 gene 2): marker via orthology, IEA based on Mmp9 (Rno)
- muc5ac (mucin 5AC, oligomeric mucus/gel-forming): marker via orthology, IEA based on Muc5ac (Rno)
- nfe2l2 (NFE2 like bZIP transcription factor 2): implicated via orthology, IEA based on Nfe2l2 (Rno)
- ngf (nerve growth factor): marker via orthology, IEA based on NGF (Hsa)
- nkx2-5 (NK2 homeobox 5): marker via orthology, IEA based on Nkx2-5 (Rno)
- notch1 (notch 1 receptor): marker via orthology, IEA based on Notch1 (Rno)
- pdgfra (platelet derived growth factor receptor alpha): marker via orthology, IEA based on Pdgfra (Rno)
- prtn3 (proteinase 3): implicated via orthology, IEA based on Elane (Rno)
- ptgs2 (prostaglandin-endoperoxide synthase 2): implicated via orthology, IEA based on PTGS2 (Hsa) | marker via orthology, IEA based on Ptgs2 (Rno)
- serpine1 (serpin peptidase inhibitor, clade E (nexin, plasminogen activator inhibitor type 1), member 1): implicated via orthology, IEA based on SERPINE1 (Hsa), Serpine1 (Rno) | marker via orthology, IEA based on Serpine1 (Rno)
- sftpa (surfactant, pulmonary-associated protein A): marker via orthology, IEA based on SFTPA1 (Hsa) | implicated via orthology, IEA based on SFTPA1 (Hsa)
- sftpb (surfactant, pulmonary-associated protein B): implicated via orthology, IEA based on SFTPB (Hsa)
- sftpc (surfactant, pulmonary-associated protein C): implicated via orthology, IEA based on SFTPC (Hsa)
- smad4 (SMAD family member 4): implicated via orthology, IEA based on Smad4 (Rno)
- stat1 (signal transducer and activator of transcription 1): implicated via orthology, IEA based on Stat1 (Rno)
- tgfa (transforming growth factor alpha): implicated via orthology, IEA based on TGFA (Hsa)
- tgfb1 (transforming growth factor beta 1): marker via orthology, IEA based on Tgfb1 (Rno) | implicated via orthology, IEA based on TGFB1 (Hsa), Tgfb1 (Rno)
- tgfbr2 (transforming growth factor beta receptor 2): marker via orthology, IEA based on Tgfbr2 (Rno)
- timp1 (TIMP metallopeptidase inhibitor 1): marker via orthology, IEA based on Timp1 (Rno)
- tlr9 (toll like receptor 9): marker via orthology, IEA based on TLR9 (Hsa)
- tnf (tumor necrosis factor): implicated via orthology, IEA based on TNF (Hsa)
- top2a (DNA topoisomerase II alpha): implicated via orthology, IEA based on TOP2A (Hsa)
- twist1 (twist family bHLH transcription factor 1): marker via orthology, IEA based on TWIST1 (Hsa)
- vwf (von Willebrand factor): marker via orthology, IEA based on Vwf (Rno)

Further genes annotated to more specific terms (42):
hbg2, fosl2, stat3.2, rora, hba1, XB5857568, setd2, akt1, LOC101735171, tert, mhc2-dab, nedd4l, f3, muc1, XB5745823, smad2, parp1, thbd, LOC100492409, hsp70, pot1, smad6, brd4, mapt, LOC100489735,
slc40a1, ehmt2, hbe1, cflar, ddr1, ep300, apoa1, stat3, LOC100491214, hbe1.2, LOC100497748, hspa1l, ntrk2, hspa1b, serpine2, crlf2, fgfr2

Disease: pulmonary fibrosis
An interstitial lung disease that is characterized by destruction, scarring, and thickening of the interstitial lung tissues and progressive pulmonary function loss in a restrictive pattern, has symptom progressive shortness of breath, fatigue, and chronic cough, possibly has material basis in exposure to certain chemicals, autoimmune conditions, and radiation. It can be caused by inhaling hazardous chemicals, certain diseases, medication and genetics or unknown causes.
Identifier: DOID:3770
Synonyms: fibrosing alveolitides; Fibrosing Alveolitis; fibrosis of lung; pulmonary fibroses
Parent terms: is a interstitial lung disease; is a Fibrosis
Child terms with annotated genes: idiopathic pulmonary fibrosis (47)
